microRNA set: CUGCAGU
Species: Homo sapiens
Database: miEAA, miRBase Seed family mature

microRNAs (1):
- hsa-miR-17-3p
